Organism: Rattus norvegicus
Source: Gene Ontology annotations
Aspect: biological process
Evidence codes: IEA electronic annotation; ISO sequence orthology

Genes annotated directly (1):
- Acsf3 (acyl-CoA synthetase family member 3): involved in, IEA; ISO

GO term: malonate catabolic process
The chemical reactions and pathways resulting in the breakdown of malonate, the propanedioate ion.
Identifier: GO:0090410
Parent terms: is a dicarboxylic acid catabolic process
